# mitotic DNA integrity checkpoint signaling

Organism: Homo sapiens
Source: Harmonizome dataset GO Biological Process Annotations 2023
Set type: biological process
Association: gene-biological process associations from curated gene annotations
Measurement: association by literature curation

A mitotic cell cycle process that controls cell cycle progression in response to changes in DNA structure by monitoring the integrity of the DNA. The DNA integrity checkpoint begins with detection of DNA damage, defects in DNA structure or DNA replication, and ends with signal transduction. (Gene Ontology, GO_0044774)

Genes (13):
CDC6 CHEK2 CLSPN HUS1 HUS1B NAE1 ORC1 RAD17 SETMAR STK33 TICRR TOPBP1 ZNF830

Link: http://amigo.geneontology.org/amigo/term/GO_0044774
